Compound: Nexinhib20
Species: Homo sapiens
Database: Probes & Drugs

Targets (16):
- HTT (huntingtin): biochemical pActivity 5.5
- PDLIM7 (PDZ and LIM domain 7): cellular pActivity 5.56
- RAB27A (RAB27A, member RAS oncogene family): inhibitor; biochemical pActivity 5.59
- AMPC: biochemical pActivity 6.2
- PKM (pyruvate kinase M1/2): biochemical pActivity 4.95
- LMNA (lamin A/C): biochemical pActivity 5.5
- HPGD (15-hydroxyprostaglandin dehydrogenase): biochemical pActivity 4.6
- NPSR1 (neuropeptide S receptor 1): biochemical pActivity 5.0
- ATM (ATM serine/threonine kinase): biochemical pActivity 5.4
- XBP1 (X-box binding protein 1): biochemical pActivity 6.03
- PAX8 (paired box 8): cellular pActivity 5.53
- TGR: biochemical pActivity 5.95
- FFP: biochemical pActivity 5.25
- MAPT (microtubule associated protein tau): biochemical pActivity 5.5
- RORC (RAR related orphan receptor C): biochemical pActivity 5.5
- ROS1 (ROS proto-oncogene 1, receptor tyrosine kinase): biochemical pActivity 5.82
